Gene set: SET
Organism: Homo sapiens
Source: Harmonizome dataset Pathway Commons Protein-Protein Interactions
Set type: interacting protein
Association: protein-protein associations from low-throughput or high-throughput protein-protein interaction data
Measurement: association by data aggregation
SET nuclear proto-oncogene. The protein encoded by this gene inhibits acetylation of nucleosomes, especially histone H4, by histone acetylases (HAT). This inhibition is most likely accomplished by masking histone lysines from being acetylated, and the consequence is to silence HAT-dependent transcription. The encoded protein is part of a complex localized to the endoplasmic reticulum but is found in the nucleus and inhibits apoptosis following attack by cytotoxic T lymphocytes. This protein can also enhance DNA replication of the adenovirus genome. Several transcript variants encoding different isoforms have been found for this gene. [provided by RefSeq, Oct 2011] (NCBI Entrez Gene Database, 6418)
Link: http://www.ncbi.nlm.nih.gov/gene/6418

Genes (1243):
AARS1, ABCF1, ACACA, ACADVL, ACLY, ACOT13, ACSL4, ACSS2, ACTA2, ACTB, ACTBL2, ACTG1, ACTG2, ACTN1, ACTN4, ACTR3, AFDN, AGO1, AGO2, AGO3, AGR2, AHCY, AHCYL1, AHCYL2, AHNAK,
AIFM1, AIMP1, AIMP2, AKAP8L, AKR1C1, ALB, ALDH1B1, ALDH3A2, ALDH9A1, ALDOA, ALYREF, AMPD1, ANP32A, ANP32B, ANPEP, ANXA1, ANXA11, ANXA2, ANXA7, AP1B1, AP2A1, AP2A2, AP2B1, AP2M1, AP3D1,
AP3M1, AP3S1, APBB1, APEX1, APOBEC3B, APOBEC3C, APP, ARCN1, ARF1, ARF6, ARFGEF2, ARHGAP1, ARHGDIA, ARHGDIB, ARHGEF1, ARHGEF10, ARID3A, ARID3B, ARL2, ARNT, ARPC3, ARPC4, ARRB1, ASAH1, ASPH,
ATG3, ATG4A, ATG4B, ATG7, ATP1A1, ATP5F1A, ATP5F1B, ATP5F1C, ATP6V1A, ATP6V1B2, ATP6V1C1, ATP6V1E1, ATP6V1H, AXIN1, AZU1, BABAM2, BAG2, BAG4, BAG6, BANF1, BCAR3, BCLAF1, BCR, BEND5, BMP2K,
BOP1, BPNT1, BROX, BUB3, BYSL, BZW1, BZW2, C11ORF48, C11orf58, C18orf32, C1QBP, CACYBP, CAD, CALM1, CAND1, CAP1, CAPG, CAPZA1, CAPZA2, CAPZB, CASP10, CASP3, CBS, CBX1, CBX3,
CCDC22, CCNB1, CCT2, CCT4, CCT5, CCT6A, CCT7, CCT8, CD46, CD81, CD9, CDH1, CDK1, CDK2, CDK5, CDK5R1, CDKN1A, CELF2, CES2, CFL1, CHAF1A, CHCHD2, CHMP2A, CHRM2, CHRM3,
CHTOP, CIZ1, CKAP5, CKB, CLIC2, CLIC5, CLINT1, CLNS1A, CLPX, CLTA, CLTB, CLTC, CLTCL1, CMAS, CMSS1, CNBP, CNN2, CNOT1, COASY, COG1, COG4, COG6, COMMD5, COMT, COPA,
COPB1, COPB2, COPE, COPG1, COPG2, COPS2, COPS3, COPS4, COPS5, COPS6, COPS7A, COPS7B, COPS8, COPZ1, CORO1B, CORO1C, COXFA4, CPNE1, CPSF6, CPSF7, CRTAP, CSE1L, CSK, CSNK2A1, CSNK2A2,
CSNK2B, CSTB, CTCF, CTNNA1, CTNNB1, CTNND1, CTPS1, CTPS2, CTSG, CUL2, CUL3, CUL4A, CUL4B, CYFIP1, CYP2C8, DAB2, DAP3, DARS1, DAZAP1, DCAF1, DCTN2, DDA1, DDB1, DDB2, DDX1,
DDX17, DDX18, DDX20, DDX21, DDX3X, DDX47, DDX5, DDX6, DECR2, DENND3, DGAT2L7P, DGKE, DHX15, DHX30, DHX57, DHX8, DHX9, DIAPH1, DIMT1, DKC1, DLAT, DLD, DMWD, DNAAF5, DNAJA1,
DNAJB1, DNAJB5, DNAJB6, DNAJC10, DNAJC7, DNAJC9, DNM1L, DNM2, DOCK7, DR1, DRAP1, DRG1, DSP, DSTN, DTYMK, DYNC1H1, DYNLL1, ECPAS, EEF1A1, EEF1A2, EEF1B2, EEF1D, EEF1G, EEF2, EFHD2,
EFTUD2, EHD1, EHD4, EIF1B, EIF2AK4, EIF2S3, EIF3A, EIF3B, EIF3CL, EIF3E, EIF3F, EIF3H, EIF3I, EIF3K, EIF3M, EIF4A1, EIF4EBP3, EIF4H, EIF5, EIF5A, EIF5A2, EIF5B, ELAVL1, ELF4, ELMO1,
EMG1, ENO1, ENO2, EP300, EPB41, EPB41L2, EPN1, EPRS1, EPS15, ERH, ERI1, ERLIN2, ERP44, ESYT1, ESYT2, ETS1, EWSR1, EXOC4, EXOSC2, EZR, F8, FAF1, FAM151B, FANCD2, FANCI,
FARSB, FASN, FAU, FBL, FCSK, FDFT1, FEN1, FERMT3, FGFBP1, FIG4, FLG2, FLNA, FLNB, FLNC, FLOT1, FLOT2, FN1, FNTA, FNTB, FOS, FOXK1, FOXK2, FOXO1, FSCN1, FTH1,
FTSJ3, FUBP1, FUS, FYCO1, FYTTD1, G6PD, GABARAP, GABARAPL2, GALE, GAPDH, GAR1, GART, GCN1, GDI1, GDI2, GFAP, GH1, GLMN, GLRX3, GLUD1, GMDS, GMPS, GNAI3, GNE, GNL3,
GPA33, GPATCH4, GPC4, GPN1, GPN3, GPX4, GRB2, GRPEL1, GRWD1, GSK3B, GSTK1, GSTO1, GSTP1, GTF2I, GTF3C3, GTPBP4, GYS1, GZMA, GZMK, H1-0, H1-1, H1-10, H1-2, H1-3, H1-4,
H1-5, H2AC1, H2AC19, H2AJ, H2AZ1, H2AZ2, H2BC1, H2BC11, H2BC12L, H2BC15, H2BC21, H2BC7, H3-4, H3C2, H4C6, HACD3, HADHA, HADHB, HAX1, HBA2, HDAC1, HIRIP3, HLA-B, HMGA1, HMGA2,
HMGB1, HMGB2, HMGB3, HNF1A, HNRNPA0, HNRNPA1, HNRNPA2B1, HNRNPA3, HNRNPAB, HNRNPC, HNRNPCL1, HNRNPD, HNRNPDL, HNRNPF, HNRNPH1, HNRNPH2, HNRNPH3, HNRNPK, HNRNPL, HNRNPM, HNRNPR, HNRNPU, HNRNPUL1, HNRNPUL2, HP1BP3,
HSP90AA1, HSP90AB1, HSP90AB2P, HSPA1B, HSPA1L, HSPA4, HSPA4L, HSPA5, HSPA6, HSPA7, HSPA8, HSPA9, HSPB1, HSPD1, HSPG2, HSPH1, HUWE1, IARS1, ICAM1, IDI1, IFI16, IFRD1, IGF2BP1, IGF2BP3, IGF2R,
IGSF8, IKBKE, IKBKG, ILF2, ILF3, ILK, IMPDH2, IPO4, IPO5, IQCB1, IQGAP1, IQGAP2, IQGAP3, IQSEC1, IRF1, IRS4, ITCH, ITGA4, ITGA5, ITGAV, ITGB1, IWS1, JUNB, KANK2, KARS1,
KDM1A, KDM4A, KEAP1, KHDRBS1, KHSRP, KIDINS220, KIF5B, KIFC1, KLC1, KLC4, KLF5, KLHL12, KMT2A, KNTC1, KPNA1, KPNA2, KPNA3, KPNB1, KRT1, KRT10, KRT13, KRT14, KRT18, KRT2, KRT24,
KRT27, KRT31, KRT5, KRT71, KRT75, KRT8, KRT9, KYAT3, LANCL2, LAP3, LASP1, LCP1, LDHA, LDHB, LGALS1, LGALS3BP, LGALS4, LIG3, LMNA, LONRF2, LRBA, LRPPRC, LRRC47, LRRC59, LSM12,
LTN1, LTV1, LYZ, MACF1, MAGED1, MAMDC2, MAP1A, MAP1B, MAP1LC3A, MAP1S, MAP4, MAP7, MAP7D1, MAPK1, MAPK3, MAPK8, MAPRE1, MARS1, MAT2A, MATR3, MCCC2, MCM2, MCM3, MCM6, MDH2,
MDM2, MDN1, MEPCE, MGME1, MGMT, MIF, MINPP1, MLF2, MNDA, MOV10, MPG, MPP1, MROH1, MRPL12, MRPL13, MRPL17, MRPS11, MRPS14, MRPS22, MRPS23, MRPS28, MRPS34, MRPS35, MRPS6, MRTO4,
MSH2, MSH3, MSH6, MSN, MTAP, MTHFD1, MTHFD1L, MVB12A, MX1, MYBBP1A, MYC, MYCBP2, MYH10, MYH11, MYH14, MYH9, MYL12A, MYL12B, MYL4, MYL6, MYL6B, MYO1B, MYO1C, MYO1E, MYO1F,
MYO6, NAA15, NACA, NADSYN1, NAF1, NAP1L1, NAPA, NAPG, NARS1, NASP, NAT10, NCAPG, NCBP1, NCKAP1, NCOA5, NDUFA2, NDUFA5, NDUFA9, NDUFS3, NDUFV2, NECAP2, NEDD4, NEK1, NELFE, NFAT5,
NFKB1, NHP2, NIPSNAP1, NIPSNAP2, NME1, NME2, NONO, NOP10, NOP2, NOP58, NPM1, NQO2, NR3C1, NRF1, NSMAF, NTMT1, NTPCR, NUCB1, NUCLEOLIN, NUP155, NUP205, NUP210, NUP214, NUP88, NUP93,
NUPR1, OAT, OBSL1, OLA1, OSBP, OTUD5, OXSR1, P3H1, P4HA2, PA2G4, PABIR2, PABPC1, PAFAH1B2, PAICS, PARP1, PARP2, PCBP1, PCBP2, PCCA, PCCB, PCMT1, PCNA, PDAP1, PDCD10, PDCD5,
PDCD6, PDCD6IP, PDHB, PDIA3, PDIA6, PDLIM5, PDXK, PEF1, PELP1, PFKFB2, PFKL, PFKM, PFKP, PFN1, PGAM5, PGGT1B, PGK1, PHB1, PHGDH, PHLPP1, PHLPP2, PI4KA, PICALM, PIK3CG, PIP4K2C,
PIPOX, PJA2, PKLR, PKM, PLA2G4A, PLAA, PLCB3, PLCD3, PLEC, PLEK2, PLIN3, PLOD1, PLOD2, PLOD3, PLS1, PNKP, POFUT2, POLDIP2, POLG, POLR1C, POLR2C, POLR2E, POLR2G, POLR2H, POLR2I,
POLR3A, POLR3B, POLR3C, POLR3D, POLR3E, POLR3F, POLR3H, POLRMT, POU2F1, PPA1, PPIA, PPIB, PPID, PPL, PPP1CA, PPP1CB, PPP1CC, PPP1R9A, PPP1R9B, PPP2CA, PPP2CB, PPP2R1A, PPP2R1B, PPP2R2A, PPP2R5A,
PPP2R5D, PPP2R5E, PPP5C, PRDX1, PRDX2, PRDX3, PRDX6, PRKAB1, PRKAR1A, PRKAR2A, PRKCA, PRKCB, PRKCI, PRKDC, PRKN, PRMT1, PRMT5, PRPF19, PRPF38B, PRPF39, PRPF4, PRPF6, PRPF8, PRPS2, PSIP1,
PSMA2, PSMA5, PSMA6, PSMB1, PSMB2, PSMB3, PSMB5, PSMB6, PSMC2, PSMC6, PSMD11, PSMD13, PSMD2, PSME3, PSMG1, PSMG2, PTBP1, PTER, PTGES3, PTMA, PTPA, PUF60, PURA, PYGB, QARS,
QKI, RAB10, RAB11A, RAB11B, RAB15, RAB35, RAB5B, RAB5C, RAB7A, RAC1, RAC2, RACK1, RAD50, RAD51AP1, RAE1, RALY, RAN, RANBP3, RAP1B, RAP2B, RASSF1, RASSF5, RBBP4, RBBP6, RBM12,
RBM12B, RBM14, RBM15, RBM15B, RBM22, RBM3, RBM39, RBMS1, RBMX, RBMXL2, RCBTB1, RCC1, RCC2, RCN1, RCN2, RDX, RECQL, REPIN1, RFC1, RFC2, RFC3, RFC4, RFC5, RGS20, RIGI,
RNASE3, RNH1, RNPS1, RPA1, RPA2, RPA3, RPL10, RPL10A, RPL11, RPL12, RPL13, RPL13A, RPL14, RPL15, RPL17, RPL18, RPL18A, RPL21, RPL22, RPL23, RPL23A, RPL24, RPL27, RPL27A, RPL28,
RPL29, RPL3, RPL30, RPL31, RPL32, RPL35, RPL36, RPL38, RPL4, RPL5, RPL6, RPL7, RPL7A, RPL8, RPLP0, RPLP1, RPLP2, RPN1, RPS10, RPS11, RPS12, RPS13, RPS14, RPS15, RPS15A,
RPS16, RPS17, RPS18, RPS19, RPS2, RPS20, RPS23, RPS24, RPS25, RPS26, RPS27L, RPS3, RPS3A, RPS4X, RPS4Y2, RPS5, RPS6, RPS7, RPS8, RPS9, RPSA, RRN3, RRP1, RSL1D1, RSU1,
RTCB, RTRAF, RUVBL1, RUVBL2, S100A8, S100A9, SAFB, SAFB2, SAMHD1, SAR1A, SART3, SATB1, SCP2, SCRIB, SDHA, SEC13, SEC16A, SEC22B, SEC23A, SEC23B, SEC24B, SEC24C, SEC31A, SEC61A1, SEC61B,
SELENBP1, SEPTIN2, SEPTIN7, SEPTIN9, SERBP1, SERPINB1, SERPINB6, SETBP1, SETD3, SF1, SF3A1, SF3A3, SF3B1, SF3B2, SF3B3, SFPQ, SGO1, SGO2, SGTA, SH3GL2, SHQ1, SIPA1, SIRT1, SKIC3, SKIC8,
SLC25A1, SLC25A13, SLC25A3, SLC25A4, SLC25A5, SLC25A6, SLC3A2, SMAD6, SMAP2, SMARCA5, SMARCAL1, SMARCC2, SMCHD1, SMG1, SMURF2, SNAP23, SND1, SNRNP200, SNRNP70, SNRPA, SNRPA1, SNRPB, SNRPB2, SNRPC, SNRPD1,
SNRPD2, SNRPD3, SNRPE, SNRPG, SNU13, SNX1, SNX2, SOX15, SOX2, SOX9, SPTAN1, SPTBN1, SQSTM1, SRI, SRP14, SRP68, SRP72, SRP9, SRPX, SRRM2, SRRT, SRSF1, SRSF10, SRSF2, SRSF3,
SRSF4, SRSF7, SRSF9, SSB, SSBP1, SSR4, ST13, ST13P4, STARD10, STAT1, STAT3, STIP1, STK11, STK3, STK4, STOM, STON2, STRBP, STRN3, STX3, STX4, STXBP3, SUB1, SUMO2, SUPT16H,
SUPT4H1, SUPT5H, SUPT6H, SWAP70, SYNCRIP, TAF15, TAF1A, TAF1B, TAF1C, TAGLN2, TALDO1, TARBP1, TARDBP, TARS1, TBP, TCEAL1, TCOF1, TCP1, TECR, TERF1, TERF2, TERF2IP, TFAM, TFE3, TFG,
TFPI, TFRC, TGM2, THAP7, THOC6, THRAP3, TIA1, TIAL1, TICAM2, TIMM50, TK1, TKFC, TKT, TLN1, TMED1, TMED10, TMED2, TMED7, TMED9, TMEM160, TMPO, TNIK, TNPO1, TNRC6B, TOP1,
TOP2A, TP53, TP53I3, TPM3, TPR, TPT1, TRA2A, TRAF6, TRAP1, TREX1, TRIM11, TRIM21, TRIM28, TRIM41, TRMT11, TRMT6, TSLIG3A, TSR1, TTC39B, TTC9C, TTLL12, TUBA1A, TUBA1B, TUBA1C, TUBA3C,
TUBA4A, TUBB, TUBB1, TUBB2A, TUBB4B, TUBB6, TUFM, TXN, U2AF1, UBA1, UBA52, UBB, UBC, UBD, UBE2L3, UBE2M, UBE2N, UBE2O, UBQLN1, UBQLN2, UBR4, UBR5, UBTF, UBXN1, UCHL5,
UGP2, UNC45A, USO1, USP1, USP11, USP12, USP15, USP17L2, USP17L28, USP17L7, USP34, USP39, USP46, USP7, USP9X, VAC14, VAPA, VARS1, VASP, VCL, VHL, VIM, VPS26A, VPS28, VPS35,
VSNL1, WDR11, WDR20, WDR48, WDR5, WDR70, WDR77, WNK1, WRN, WWP1, WWP2, XPO1, XPO4, XPO5, XPO7, XPOT, XRCC1, XRCC5, XRCC6, XRN2, YAE1, YBEY, YBX1, YBX3, YES1,
YLPM1, YTHDF2, YWHAB, YWHAE, YWHAG, YWHAH, YWHAQ, YWHAZ, ZBTB2, ZBTB33, ZCCHC8, ZNF326, ZNF638, ZNF639, ZRANB2, ZW10, ZWILCH, ZYX
